Organism: Arabidopsis thaliana
Source: Gene Ontology annotations
Aspect: biological process
Evidence codes: IBA biological aspect of ancestor; IDA direct assay; IEA electronic annotation; NAS non-traceable author statement; TAS traceable author statement

Genes annotated directly (11):
- LON2 (lon protease 2): involved in, IBA; IEA
- FACE2 (farnesylated protein-converting enzyme 2): acts upstream of or within, IDA PMID:12928436
- PS1: involved in, IEA
- MAP1A (methionine aminopeptidase 1A): acts upstream of or within, NAS PMID:11060042
- PS2: involved in, IEA
- AT3G52640 (Zn-dependent exopeptidases superfamily protein): involved in, IEA; IBA
- PREP2 (presequence protease 2): acts upstream of or within, IDA PMID:15827031 | involved in, IEA
- AT2G31440 (gamma-secretase subunit APH1-like protein): involved in, IEA; IBA
- MAP2B (methionine aminopeptidase 2B): acts upstream of or within, TAS PMID:11060042
- DEG15 (protease-like protein): involved in, IEA; IBA
- PREP1 (presequence protease 1): acts upstream of or within, IDA PMID:14617063 | involved in, IEA

Genes annotated directly: involved in, IBA (6):
AT1G74130, AT1G74140, AT2G44140, AT3G59950, RBL12, SOL1

Further genes annotated to more specific terms (17):
- ftsh3 (FTSH protease 3)
- XCP1 (xylem cysteine peptidase 1)
- PSD2 (phosphatidylserine decarboxylase 2)
- PSD1 (phosphatidylserine decarboxylase 1)
- ATSTE24 (Peptidase family M48 family protein)
- DELTA-VPE
- GAMMA-VPE
- ALPHA-VPE
- BETA-VPE
- MC4 (metacaspase 4)
- AT2G42700 (vesicle docking protein)
- PSD3 (phosphatidylserine decarboxylase 3)
- AT3G03420 (Ku70-binding family protein)
- AT3G27110 (Peptidase family M48 family protein)
- AT5G24350 (neuroblastoma-amplified sequence protein)
- ftsh10 (FTSH protease 10)
- FTSH12 (FTSH protease 12)

GO term: protein processing
Any protein maturation process achieved by the cleavage of a peptide bond or bonds within a protein. Protein maturation is the process leading to the attainment of the full functional capacity of a protein.
Identifier: GO:0016485
Synonyms: protein maturation by peptide bond cleavage; protein maturation by peptide bond hydrolysis
Parent terms: is a proteolysis; is a protein maturation
Child terms with annotated genes: vacuolar protein processing (6); protein autoprocessing (4); mitochondrial protein processing (4); CAAX-box protein processing (3); signaling receptor ligand precursor processing (1)
